Organism: Saccharomyces cerevisiae
Source: ChIP-Atlas target genes
Method: ChIP-seq peaks within 1 kb of the transcription start site, averaged over public experiments; at most 1,000 genes are listed

Genes ranked by mean peak score (191):
YLR162W, YLR161W, YLR159W, YLR156W, RRT15, YNR077C, HSP42, YHR219W, YFL068W, YER190C-B, PTR3, CDC14, YCR108C, YPR158W-A, YOR142W-A, YOL103W-A, YMR051C, YMR050C, YML045W-A, YLR256W-A, YLR035C-A, YGR161C-C, YGR038C-A, YER160C, YER159C-A,
YDR316W-A, YDR098C-A, YBR012W-A, YGR161C-D, YBR012W-B, YKR041W, YGR038C-B, YDR098C-B, GCD6, YPR158C-C, YPR137C-A, YPL257W-B, YPL257W-A, YOL103W-B, YML040W, YML039W, YLR227W-A, YLR157C-B, YLR157C-A, YJR027W, YJR026W, YGR027W-A, YER138C, YER137C-A, YDR365W-A,
YDR261C-D, YDR261C-C, YAR010C, YPR137C-B, YLR227W-B, YJR028W, VPS71, YPR158W-B, YML045W, YDR316W-B, FLO11, YPR203W, YHR218W, YHL050C, YHL049C, YFL065C, YER189W, YBL111C, YOL166W-A, PMU1, PGM2, PGM1, MDV1, YOR142W-B, YPR202W,
YFL067W, YFL066C, YFL064C, NDJ1, YDR365W-B, ESF1, YER138W-A, RHB1, YDR262W, YPR158C-D, YOR192C-B, YDR034C-D, YDR034C-C, YBL112C, PAU9, PAU13, YJR029W, YGR027W-B, YNL054W-A, YNL284C-B, YNL284C-A, RBP95, ATG22, YLR159C-A, YLR157C-C,
YLR156C-A, YLR154C-H, CRM1, UIP3, YPR204W, YML133C, YLL067C, YLL066C, YBL113C, YLR154C-G, TAR1, YJR056C, YHR214C-C, YHR214C-B, NAB2, GPG1, ECM11, YPL060C-A, YMR247W-A, YJL114W, YJL113W, YHL009W-B, YHL009W-A, YAL067W-A, RKR1,
PAU8, HIT1, YML054C-A, YML053C, PRM7, MET17, HRI1, BSC1, YEL077C, PAU20, YAR009C, YRF1-4, YIL060W, SNP1, YHR054C, CUP1-2, CUP1-1, YNL042W-B, BOP3, YJR115W, TDA4, RSM7, GLC7, DCD1, CRP1,
YNL054W-B, YNR075C-A, PAU6, PAU18, CTR3, UTR5, TIM10, MTC7, MCM3, HYP2, YGR109W-B, YGR109W-A, CLB6, PRM8, ERV14, YOR192C-C, NUP192, YIL082W-A, CAB2, TYW3, YRF1-8, YRF1-7, YRF1-6, YRF1-5, YRF1-3,
YRF1-1, GCN20, YGR161W-A, YFL002W-B, YDR261W-B, YDR261W-A, POR1, LEU2, IMD2, YOR192C-A, YDR210W-A, PAU3, SDH9, PAU24, TEF2, TEF1

Factor: HST3 (NAD-dependent histone deacetylase HST3)
